TG(24:0/22:2(13Z,16Z)/22:4(7Z,10Z,13Z,16Z))
Homo sapiens, Harmonizome dataset HMDB Metabolites of Enzymes

Link: http://www.hmdb.ca/metabolites/HMDB47500
Set type: metabolite
Association: protein-metabolite associations by manual literature curation
Measurement: association by literature curation

Genes (34):
- APOA1 (apolipoprotein A1)
- APOA4 (apolipoprotein A4)
- APOA5 (apolipoprotein A5)
- APOB (apolipoprotein B)
- APOC3 (apolipoprotein C3)
- APOE (apolipoprotein E)
- CD36 (CD36 molecule (CD36 blood group))
- CEL (carboxyl ester lipase)
- CES1 (carboxylesterase 1)
- CETP (cholesteryl ester transfer protein)
- CPT1A (carnitine palmitoyltransferase 1A)
- CPT1B (carnitine palmitoyltransferase 1B)
- CPT2 (carnitine palmitoyltransferase 2)
- DGAT1 (diacylglycerol O-acyltransferase 1)
- DGAT2 (diacylglycerol O-acyltransferase 2)
- LIPA (lipase A, lysosomal acid type)
- LIPC (lipase C, hepatic type)
- LIPE (lipase E, hormone sensitive type)
- LIPF (lipase F, gastric type)
- LIPG (lipase G, endothelial type)
- LPL (lipoprotein lipase)
- MGLL (monoglyceride lipase)
- MOGAT1 (monoacylglycerol O-acyltransferase 1)
- MOGAT2 (monoacylglycerol O-acyltransferase 2)
- MOGAT3 (monoacylglycerol O-acyltransferase 3)
- MTTP (microsomal triglyceride transfer protein)
- P4HB (prolyl 4-hydroxylase subunit beta)
- PLB1 (phospholipase B1)
- PNLIP (pancreatic lipase)
- PNLIPRP1 (pancreatic lipase related protein 1)
- PNLIPRP2 (pancreatic lipase related protein 2 (gene/pseudogene))
- PNPLA3 (patatin like domain 3, 1-acylglycerol-3-phosphate O-acyltransferase)
- PNPLA4 (patatin like domain 4, phospholipase and triacylglycerol lipase)
- SLC27A1 (solute carrier family 27 member 1)
